Aamp
Mus musculus, miEAA, NPInter mature

microRNAs (5):
- mmu-miR-1943-5p
- mmu-miR-1190
- mmu-miR-455-3p
- mmu-miR-1894-3p
- mmu-miR-540-3p
